Organism: Homo sapiens
Source: miEAA, NPInter mature

microRNAs (1):
- hsa-miR-193b-3p

microRNA set: PRPF31
